Regulator (lncRNA or gene): miR-370-3p
Species: Homo sapiens
Database: LncTarD

Negatively regulated targets (1):
- NEAT1 (nuclear paraspeckle assembly transcript 1): Glioblastoma, transcriptional regulation, cell growth(-);cell migration(-);cell invasion(-); PMID 32443824
